Disease: Hepatomegaly
Species: Homo sapiens
Database: Comparative Toxicogenomics Database
Identifier: MESH:D006529

Marker or mechanism genes (60):
- ADAMTS5 (ADAM metallopeptidase with thrombospondin type 1 motif 5): PMID 28108177
- A1BG (alpha-1-B glycoprotein): PMID 28108177
- ALDH1B1 (aldehyde dehydrogenase 1 family member B1): PMID 28108177
- KLF11 (KLF transcription factor 11): PMID 28108177
- NR1I2 (nuclear receptor subfamily 1 group I member 2): PMID 23607986, 32320717, 36030841, 38971454
- PRSS35 (serine protease 35): PMID 28108177
- AKR7A3 (aldo-keto reductase family 7 member A3): PMID 28108177
- RGD1565959: PMID 28108177
- STAC3 (SH3 and cysteine rich domain 3): PMID 28108177
- CYP1A2 (cytochrome P450 family 1 subfamily A member 2): PMID 10445756
- MYO1B (myosin IB): PMID 28108177
- ATG7 (autophagy related 7): PMID 26483381
- LEP (leptin): PMID 19716478, 27071101, 38906502
- PPARA (peroxisome proliferator activated receptor alpha): PMID 14982965
- NOS2 (nitric oxide synthase 2): PMID 30026087
- RELA (RELA proto-oncogene, NF-kB subunit): PMID 30026087
- NOS3 (nitric oxide synthase 3): PMID 30026087
- SBSPON (somatomedin B and thrombospondin type 1 domain containing): PMID 28108177
- KEAP1 (kelch like ECH associated protein 1): PMID 30026087
- NR1H4 (nuclear receptor subfamily 1 group H member 4): PMID 29142166
- GPR155 (G protein-coupled receptor 155): PMID 28108177
- CYP1A1 (cytochrome P450 family 1 subfamily A member 1): PMID 28108177
- NR5A2 (nuclear receptor subfamily 5 group A member 2): PMID 29515023
- FGF12 (fibroblast growth factor 12): PMID 28108177
- ADAM3A (ADAM metallopeptidase domain 3A (pseudogene)): PMID 28108177
- GALNT13 (polypeptide N-acetylgalactosaminyltransferase 13): PMID 28108177
- MAPK14 (mitogen-activated protein kinase 14): PMID 30026087
- NR1H2 (nuclear receptor subfamily 1 group H member 2): PMID 28108177
- DSCAM (DS cell adhesion molecule): PMID 28108177
- MET (MET proto-oncogene, receptor tyrosine kinase): PMID 32045588
- ABCC3 (ATP binding cassette subfamily C member 3): PMID 28108177
- AHR (aryl hydrocarbon receptor): PMID 26278112, 28487374, 33607186, 34848246
- TGFB1 (transforming growth factor beta 1): PMID 30026087
- MLC1 (modulator of VRAC current 1): PMID 28108177
- CYP2B1: PMID 28108177
- NFE2L2 (NFE2 like bZIP transcription factor 2): PMID 30026087
- NR1I3 (nuclear receptor subfamily 1 group I member 3): PMID 23607986, 23721867, 25656644, 32320717, 32435917
- HDC (histidine decarboxylase): PMID 28108177
- SLC29A3 (solute carrier family 29 member 3): PMID 20140240
- KRT90: PMID 28108177
- MBOAT2 (membrane bound glycerophospholipid O-acyltransferase 2): PMID 28108177
- LEPR (leptin receptor): PMID 23038009, 29743445, 36880193, 39059604
- IGKC (immunoglobulin kappa constant): PMID 28108177
- CABCOCO1 (ciliary associated calcium binding coiled-coil 1): PMID 28108177
- IGG-2A: PMID 28108177
- PEPD (peptidase D): PMID 16470701
- CYBA (cytochrome b-245 alpha chain): PMID 28108177
- DAPK2 (death associated protein kinase 2): PMID 28108177
- TRIM37 (tripartite motif containing 37): PMID 14757854
- ATG5 (autophagy related 5): PMID 22491424
- ACOT1 (acyl-CoA thioesterase 1): PMID 28108177
- CYGB (cytoglobin): PMID 30026087
- GPER1 (G protein-coupled estrogen receptor 1): PMID 30641053
- CRYGD (crystallin gamma D): PMID 28108177
- ALB (albumin): PMID 30026087
- AKT1 (AKT serine/threonine kinase 1): PMID 32045588
- CAMK2A (calcium/calmodulin dependent protein kinase II alpha): PMID 28108177
- COPS3 (COP9 signalosome subunit 3): PMID 28108177
- IGH-6: PMID 28108177
- ADAMTSL2 (ADAMTS like 2): PMID 18677313

Therapeutic target genes (9):
- AHR (aryl hydrocarbon receptor): PMID 26278112, 28487374, 33607186, 34848246
- CYP1B1 (cytochrome P450 family 1 subfamily B member 1): PMID 27036855
- IFNA2 (interferon alpha 2): PMID 31299271
- LDLR (low density lipoprotein receptor): PMID 37459939
- MIR192 (microRNA 192): PMID 28483554
- MTOR (mechanistic target of rapamycin kinase): PMID 30641053
- NR1I2 (nuclear receptor subfamily 1 group I member 2): PMID 23607986, 32320717, 36030841, 38971454
- NR1I3 (nuclear receptor subfamily 1 group I member 3): PMID 23607986, 23721867, 25656644, 32320717, 32435917
- SESN2 (sestrin 2): PMID 28209544
